# KYSE-140

Organism: Homo sapiens
Source: Enrichr library DepMap WG CRISPR Screens Broad CellLines 2019
Set type: genes whose CRISPR knockout reduces the fitness of a cancer cell line
Resource: https://depmap.org/

Genes (330):
MRPL46, HSPA13, PITRM1, SRRD, INS, DPH1, PIGM, PDE12, USP19, TIMM17A, LLPH, UCHL5, PIGX, RFC1, ACTR5, KIAA1143, ATG9A, TRAF2, PAICS, PIGU, GTF2H2, ATP5PF, PCNT, FOXM1, PIGW,
ASF1B, MRPL23, ARF6, TAMALIN, DPH2, LDLR, SYVN1, GATB, ATP5PB, NDUFS8, DPPA5, GABPB1, ZZZ3, OS9, PI4KB, HCRTR1, LINC02875, CCDC137, CYB5B, MRPL22, CFAP410, BTF3, WRN, RBM33, MYO18A,
GPAA1, EIF3J, CLK2, TWF1, PIGS, CAB39, MAP3K7, PIGP, KLF1, ADAT3, EAPP, TIGD1, CYP27B1, CASC3, FITM1, KLHL40, GATC, DIDO1, WARS2, ESCO2, VPS54, BTAF1, KRAS, CDC25A, MAPRE1,
DPY30, KIF18B, UFSP2, PIGV, OSBP, RPUSD4, PTAR1, LCN10, HNRNPCL1, RBM15, NME6, TDP2, VPS26A, TUBD1, STN1, UBA6, VPS39, RHEB, ARMC6, GTPBP10, PEX1, PXN, DIP2B, ELP4, CPNE6,
RPIA, SPTSSA, YTHDF2, TRMT61A, AP2A1, PGAP2, NDUFAF7, DPM1, NSUN4, POLG, MMP17, CCP110, ANKRD11, ADAR, HTT, KLF7, ARHGAP9, MRPL24, STX4, WRAP73, WDR48, MRPL37, BIRC2, DARS2, CYP4F11,
DTD2, BIRC6, ZNHIT1, DOCK6, BRMS1L, DHX35, TRMT6, ATXN10, POLE4, MIIP, NRDC, COX11, RBSN, MTRFR, COCH, PIGT, H2BC15, WDR83, DNAJC13, TBP, NUP50, DPF2, MCRS1, RBFA, IDH3A,
COX6A1, VPS52, XRCC1, PSAT1, OXSM, FITM2, ATIC, LIG3, MRM2, ASCL5, DCPS, INO80B, TRIM37, CR1L, MTERF4, FCN2, PHF10, ACTG1, RAB35, SLMAP, ZNF133, ZNF658, PIGY, RBM18, KIF22,
SUGP2, CEP97, GATAD2A, RAB10, GFM2, CS, REXO2, DCAF15, DERL2, YJEFN3, CDIN1, ATP5MG, SLC25A28, HNRNPUL2, LTB4R2, FOXS1, CMAS, PSG8, RIF1, RBM4, SAP130, PCM1, DNAJA1, ZNF714, MGAT1,
MTG1, ASL, OST4, CCDC77, SLBP, ACLY, NAMPT, LRRC15, PTCD1, RAC3, PYURF, MARCHF9, GART, KXD1, CAMLG, ISYNA1, KCTD10, SIVA1, MAST3, DHX29, XKR7, TSSK4, PNISR, SNRPA, SLC39A10,
NUP58, TRIP13, DDX28, GLRX3, NDUFC2, CARS2, MRPL51, H2AC18, UBE2G2, TRNP1, CAMSAP2, ILK, PRAMEF5, VPS16, SDHAF1, MLX, B4GALT3, NECAB3, SLC44A3, STAMBP, CASTOR3P, TENT4B, JUND, POLR1G, LTBP3,
MYLK2, SSH2, KRTAP10-9, NSD1, NEMF, CTU1, CD55, HNRNPA2B1, ADAM11, STXBP3, TXN2, GPATCH1, SSBP4, TYMS, HNRNPF, RAD54L2, DDRGK1, MRPL48, PROCA1, HOMER3, MTMR9, EPC2, LSM10, MRPS2, DPH5,
ATP5PO, CCDC6, RAB7A, BRAT1, SLX9, ANKLE1, AAAS, CD46, NEK1, SNAP29, POLE3, LIN54, DPPA3, PIGB, PSMF1, RPUSD3, UGCG, BRD8, MRPS28, PIGO, GOLGA6B, PFDN4, YPEL1, TMEM82, NIPBL,
ATP5F1A, MED27, HSPA8, LARP4, CCDC12, PARN, ZNF335, JUNB, FAM120A2P, CPAMD8, SHLD1, MRPL44, MRPL47, BORCS8, PUM1, CENPP, REC8, COQ5, KNTC1, ABCG1, PCSK9, CEP135, GTF3C3, EGLN2, EAF1,
ANKRD17, PIP5K1A, SUDS3, MRPS18C, PIGH
